CDP-diacylglycerol-glycerol-3-phosphate 3-phosphatidyltransferase activity
Macaca mulatta, Gene Ontology annotations

Catalysis of the reaction: sn-glycerol 3-phosphate + CDP-diacylglycerol = 3-(3-sn-phosphatidyl)-sn-glycerol 1-phosphate + CMP + H+.

Identifier: GO:0008444
Parent terms: is a CDP-alcohol phosphatidyltransferase activity
Aspect: molecular function
Evidence codes: IBA biological aspect of ancestor; IEA electronic annotation

Genes annotated directly (2):
- PGS1 (phosphatidylglycerophosphate synthase 1): enables, IEA; IBA
- MCM8 (minichromosome maintenance 8 homologous recombination repair factor): enables, IEA
